# conjunctivochalasis

Organism: Homo sapiens
Source: Alliance of Genome Resources disease annotations
Evidence codes: IEP expression pattern

A conjunctival disease characterized by the presence of excess folds of the conjunctiva located between the globe of the eye and the eye-lid margin.

Associated genes (3):
- MMP3 (matrix metallopeptidase 3): marker, IEP PMID:20019361
- GSTP1 (glutathione S-transferase pi 1): marker, IEP PMID:20861728
- MMP9 (matrix metallopeptidase 9): marker, IEP PMID:20019361

Identifier: DOID:4250
Parent terms: is a conjunctival disease
